# awn, flower

Organism: Oryza sativa
Source: Plant Cell Marker DataBase
Tissue: flower

Markers, experimental evidence (2):
- LOC_Os01g48060: PMID 24330191
- LOC_Os03g11600: PMID 24330191

Plant Ontology: PO:0025349
